hydroxyacid-oxoacid transhydrogenase activity
Xenopus laevis, Gene Ontology annotations

Catalysis of the reaction: (S)-3-hydroxybutanoate + 2-oxoglutarate = acetoacetate + (R)-2-hydroxyglutarate.

Identifier: GO:0047988
Parent terms: is a oxidoreductase activity, acting on CH-OH group of donors
Aspect: molecular function
Evidence codes: IEA electronic annotation; ISS sequence or structural similarity

Genes annotated directly (1):
- adhfe1.S (alcohol dehydrogenase, iron containing 1 S homeolog): enables, IEA; ISS
